Phenotype: abnormal prevertebral ganglion morphology
Species: Mus musculus
Database: Mouse Genome Informatics, Mammalian Phenotype annotations of single-gene genotypes
Description: any structural anomaly of the sympathetic ganglia located in front of the vertebral column and are associated with the major branches of the abdominal aorta; these include the celiac, aorticorenal, superior and inferior mesenteric ganglia
Identifier: MP:0008316
Synonyms: abnormal prevertebral ganglia morphology
Parent terms: is a abnormal sympathetic ganglion morphology
Child terms with annotated genes: prevertebral ganglia hyperplasia (1); small prevertebral sympathetic ganglia (1)

Genes whose perturbation gives this phenotype (2):
- Erbb3 (erb-b2 receptor tyrosine kinase 3): Erbb3<tm2Cbm>/Erbb3<tm2Cbm> PMID:9637684
- Ret (ret proto-oncogene): Ret<tm1Jmi>/Ret<tm1Jmi> PMID:11641220

Further genes annotated to more specific terms (2):
Nf1 Sh3pxd2a
